histone H2AQ104 methyltransferase activity
Mus musculus, Gene Ontology annotations

Catalysis of the reaction: L-glutamine(104)-[histone H2A] + S-adenosyl-L-methionine = N(5)-methyl-L-glutamine(104)-[histone H2A] + S-adenosyl-L-homocysteine + H+. Note that this corresponds to Q105 in yeast.

Identifier: GO:1990259
Synonyms: histone glutamine methylase activity; histone glutamine methyltransferase activity; histone-glutamine methyltransferase activity; histone-glutamine N-methyltransferase activity
Parent terms: is a protein-glutamine N-methyltransferase activity; is a histone H2A methyltransferase activity
Aspect: molecular function
Evidence codes: IBA biological aspect of ancestor; IEA electronic annotation; ISO sequence orthology; ISS sequence or structural similarity

Genes annotated directly (2):
- Fbl (fibrillarin): enables, ISS; IBA; IEA; ISO
- Fbll1 (fibrillarin-like 1): enables, IBA
